# STK40

Organism: Homo sapiens
Source: Enrichr library BioPlex 2017
Set type: proteins that physically interact with the named protein or belong to its complex
Resource: http://bioplex.hms.harvard.edu/

Genes (14):
- JUNB (JunB proto-oncogene, AP-1 transcription factor subunit)
- FOS (Fos proto-oncogene, AP-1 transcription factor subunit)
- TINAG (tubulointerstitial nephritis antigen)
- ETV5 (ETS variant transcription factor 5)
- TRIB2 (tribbles pseudokinase 2)
- ETV1 (ETS variant transcription factor 1)
- COP1 (COP1 E3 ubiquitin ligase)
- NFIL3 (nuclear factor, interleukin 3 regulated)
- ZNF397 (zinc finger protein 397)
- DET1 (DET1 partner of COP1 E3 ubiquitin ligase)
- TRIB3 (tribbles pseudokinase 3)
- TRIB1 (tribbles pseudokinase 1)
- FOSL2 (FOS like 2, AP-1 transcription factor subunit)
- SNX11 (sorting nexin 11)
